Organism: Mus musculus
Source: Enrichr
Each entry lists curated targets of a transcription factor.

## SP4 mouse
Genes: Gria1, Ptdss1, Rho, Pde6b, Cdk5r1, Nrgn, Vegfa, Slc9a2

## SPDEF mouse
Genes: Sftpc, Scgb1a1, Cdkn1a, Sox17, Birc5, Foxj1

## STAT4 mouse
Genes: Prdx3, Irf4, Ifng, Tbx21, Nos2, Ifngas1, Il18r1

## TBP mouse
Genes: Ntrk1, Csrp3, Fos, Polr2f, Prg2, Nf1, Fgf23

## TBX1 mouse
Genes: Fgf8, Ywhae, Mef2c, Ripply3, Flt4, C1qbp, Fgf10, Pitx2

## TCF12 mouse
Genes: Smarcc1, Acta2, Cldn4, Ptcra, Myog, Id2, Tcra

## TCF21 mouse
Genes: Ar, Rhox5, Nr5a1, Sf1, Cdkn1a, Akr1b8

## TWIST2 mouse
Genes: Srebf1, Add1, Cdkn1a, Ckm, Msx1, Dkk1

## VDR mouse
Genes: Cyp3a41a, Nphs1, Ctnnb1, Igfbp3, Tnfsf11, Lrp5, Spp1, Runx2

## YBX1 mouse
Genes: Abcb1a, Nono, Mia, Slc2a3, Avp, Bmi1, Egfr

## ZBTB33 mouse
Genes: Wnt11, Mmp7, Bcl6, Ctnnb1, Rapsn, Zbtb35

## ZBTB7A mouse
Genes: Creb3, Ccna2, Comp, Bcl2l11, Cdkn2a, Nfatc1

## ZFP148 mouse
Genes: Spi1, Tph1, Rnls, Cdkn1a, Tal1, Gata1


Collection: TRRUST Transcription Factors 2019
